Disease: Allan-Herndon-Dudley syndrome
Species: Homo sapiens
Database: Rat Genome Database disease ontology annotations
Description: A syndrome that has material basis in mutation in the MCT8 gene on chromosome Xq13.
Identifier: DOID:0050631
Synonyms: AHDS; Allan-Herndon syndrome; MCT8 (SLC16A2)-specific thyroid hormone cell transporter deficiency; mental retardation and muscular atrophy; Monocarboxylate Transporter 8 (Mct8) Deficiency; Monocarboxylate transporter-8 deficiency
Parent terms: is a X-linked recessive disease; is a syndrome; is a muscular atrophy; is a Muscle Hypotonia; is a X-Linked Intellectual Developmental Disorders
Evidence codes: EXP inferred from experiment; IAGP association of genotype and phenotype; ISS sequence or structural similarity

Genes annotated directly (1):
- SLC16A2 (solute carrier family 16 member 2): EXP from CTD; IAGP from ClinVar; IAGP from OMIM; 11 more
